# increased artery tortuosity

Organism: Mus musculus
Source: Mouse Genome Informatics, Mammalian Phenotype annotations of single-gene genotypes

increase in the degree of twisting of one or more arteries

Genes whose perturbation gives this phenotype (1):
- Efemp2 (epidermal growth factor-containing fibulin-like extracellular matrix protein 2): Efemp2<tm1.1Chu>/Efemp2<tm1.1Chu> PMID:26178373

Identifier: MP:0031132
Synonyms: increased arterial tortuosity; tortuous arteries
Parent terms: is a abnormal artery morphology
Child terms with annotated genes: increased carotid artery tortuosity (1)
